GO term: protein kinase inhibitor activity
Species: Arabidopsis thaliana
Database: Gene Ontology annotations
Description: Binds to and stops, prevents or reduces the activity of a protein kinase.
Identifier: GO:0004860
Parent terms: is a kinase inhibitor activity; is a protein kinase regulator activity
Child terms with annotated genes: protein serine/threonine kinase inhibitor activity (9)
Aspect: molecular function
Evidence codes: IBA biological aspect of ancestor; IDA direct assay; IMP mutant phenotype

Genes annotated directly (6):
- AT2G15270 (PRKR-interacting protein): enables, IBA
- AT4G38810 (Calcium-binding EF-hand family protein): enables, IDA PMID:31699848
- BKI1 (BRI1 kinase inhibitor 1): enables, IDA PMID:22075146
- J3 (DNAJ homologue 3): enables, IMP PMID:20418496
- MKP2 (MAPK phosphatase 2): enables, IMP PMID:17586809
- RWP1 (HXXXD-type acyl-transferase family protein): enables, IDA PMID:41829859

Further genes annotated to more specific terms (9):
- AT2G32710 (Cyclin-dependent kinase inhibitor family protein)
- FUT11 (fucosyltransferase 11)
- ICK1 (Cyclin-dependent kinase inhibitor family protein)
- ICK3 (Cyclin-dependent kinase inhibitor family protein)
- ICK5 (Cyclin-dependent kinase inhibitor family protein)
- ICK6 (inhibitor/interactor with cyclin-dependent kinase)
- KRP2 (KIP-related protein 2)
- KRP6 (KIP-related protein 6)
- SIM (cyclin-dependent protein kinase inhibitor)
